Organism: Homo sapiens
Source: Harmonizome dataset PFOCR Pathway Figure Associations 2023
Set type: pathway

Genes (10):
- CASP7 (caspase 7)
- CASP2 (caspase 2)
- CASP6 (caspase 6)
- CASP9 (caspase 9)
- DAXX (death domain associated protein)
- CASP3 (caspase 3)
- TRADD (TNFRSF1A associated via death domain)
- CASP4 (caspase 4)
- FADD (Fas associated via death domain)
- FAS (Fas cell surface death receptor)

Gene set: PMC2933224__F1
Gradient Descent Optimization in Gene Regulatory Pathways (Pathway Figure Optical Character Recognition, )
Study: PMC2933224
Link: https://pfocr.wikipathways.org/figures/PMC2933224__F1.html
